Hypseleotris compressa: curated Gene Ontology annotations
Source: UniProt-GOA
Evidence codes: ISS sequence or structural similarity

mitochondrial inner membrane (cellular component, GO:0005743)
- mt-cyb (Cytochrome b): located in, ISS
